carbon monoxide binding
Caenorhabditis elegans, Gene Ontology annotations

Binding to carbon monoxide (CO).

Identifier: GO:0070025
Synonyms: CO binding
Parent terms: is a small molecule binding
Aspect: molecular function
Evidence codes: IDA direct assay

Genes annotated directly (1):
- gcy-35 (Guanylate cyclase domain-containing protein;Soluble guanylate cyclase gcy-35): enables, IDA PMID:15220933

Shown not to apply (1):
- glb-6 (Globin-like protein 6): enables, IDA PMID:20518498
